18723858-Table3
Homo sapiens, Harmonizome dataset GeneSigDB Published Gene Signatures

Study: PMID:18723858
Link: http://genesigdb.org/genesigdb/signaturedetail.jsp?signatureId=18723858-Table3
Set type: PubMedID
Association: gene-PubMedID associations by PubMedID of publication reporting gene signature
Measurement: association by data aggregation

Genes (53):
ALDH1A1, ALDH5A1, ALOX15, ATP5F1E, ATP5IF1, ATP5PD, ATP6V1G1, BNIP3, C1QBP, CKB, COX4I1, COX6C, COX7A2, CYB5B, CYBA, DLAT, ERG28, ETFA, HADH, HSD17B12, HSPA9, HSPD1, IDH1, LYRM4, MAOB,
MRPL13, MRPL15, MRPS11P1, MRPS18B, MRPS31, MRPS33, MTIF2, MTX2, NDUFA1, NDUFB2, NDUFB6, NDUFB8, NIPSNAP2, OXSM, PDHX, PPP2CA, SDHC, SDHD, SLC25A5, SLC25A51, SQOR, SUOX, TIMM17A, TMX2, TXNDC15,
UCP3, UQCRQ, VDAC3
